# regulation of NIK/NF-kappaB signaling (GO:1901222)

Organism: Rattus norvegicus
Source: miEAA, GO Annotations indirect mature

microRNAs (2):
rno-miR-21-5p, rno-miR-29a-3p
